microRNA set: nucleotide biosynthetic process (GO:0009165)
Species: Mus musculus
Database: miEAA, GO Annotations indirect mature

microRNAs (9):
- mmu-miR-3065-5p
- mmu-miR-329-3p
- mmu-miR-338-5p
- mmu-miR-3473d
- mmu-miR-362-3p
- mmu-miR-466i-3p
- mmu-miR-674-5p
- mmu-miR-704
- mmu-miR-9-5p
